Organism: Mus musculus
Source: MSigDB 2026.2.Mm, Mammalian Phenotype Ontology

Members (10):
Gcgr, Mapk14, Slc8a1, Ripply3, Aldh1b1, Pgr, Mir184, Atf4, Cadm1, Wdr13

Gene set: MP_INCREASED_PANCREATIC_BETA_CELL_PROLIFERATION
increase in the ability of the cells that secrete insulin and are located towards the center of the islets of Langerhans in the pancreas to undergo expansion by cell division
Exact source: MP:0011819
